Organism: Homo sapiens
Source: Harmonizome dataset Pathway Commons Protein-Protein Interactions
Set type: interacting protein
Association: protein-protein associations from low-throughput or high-throughput protein-protein interaction data
Measurement: association by data aggregation

Genes (2):
TULP3, YY1AP1

Set: ZFAT
zinc finger and AT hook domain containing. This gene encodes a protein that likely binds DNA and functions as a transcriptional regulator involved in apoptosis and cell survival. This gene resides in a susceptibility locus for autoimmune thyroid disease (AITD) on chromosome 8q24. Alternative splicing results in multiple transcript variants encoding distinct isoforms. [provided by RefSeq, Nov 2009] (NCBI Entrez Gene Database, 57623)
Link: http://www.ncbi.nlm.nih.gov/gene/57623
